Set: Trophoblastic Tumor, Placental Site
Species: Homo sapiens
Database: Enrichr library DisGeNET
Set type: genes associated with a disease
Resource: https://www.disgenet.org

Genes (9):
AKIRIN2, AR, CGA, CGB3, CGB5, CGB8, HTC2, PAK1, ZBTB7A
